Gene set: MUC12
Species: Homo sapiens
Database: Harmonizome dataset Pathway Commons Protein-Protein Interactions
Description: mucin 12, cell surface associated.  (NCBI Entrez Gene Database, 10071)
Link: http://www.ncbi.nlm.nih.gov/gene/10071
Set type: interacting protein
Association: protein-protein associations from low-throughput or high-throughput protein-protein interaction data
Measurement: association by data aggregation

Genes (48):
- B3GNT2 (UDP-GlcNAc:betaGal beta-1,3-N-acetylglucosaminyltransferase 2)
- B3GNT3 (UDP-GlcNAc:betaGal beta-1,3-N-acetylglucosaminyltransferase 3)
- B3GNT4 (UDP-GlcNAc:betaGal beta-1,3-N-acetylglucosaminyltransferase 4)
- B3GNT5 (UDP-GlcNAc:betaGal beta-1,3-N-acetylglucosaminyltransferase 5)
- B3GNT6 (UDP-GlcNAc:betaGal beta-1,3-N-acetylglucosaminyltransferase 6)
- B3GNT7 (UDP-GlcNAc:betaGal beta-1,3-N-acetylglucosaminyltransferase 7)
- B3GNT8 (UDP-GlcNAc:betaGal beta-1,3-N-acetylglucosaminyltransferase 8)
- B3GNT9 (UDP-GlcNAc:betaGal beta-1,3-N-acetylglucosaminyltransferase 9)
- B4GALT5 (beta-1,4-galactosyltransferase 5)
- B4GALT6 (beta-1,4-galactosyltransferase 6)
- C1GALT1 (core 1 synthase, glycoprotein-N-acetylgalactosamine 3-beta-galactosyltransferase 1)
- C1GALT1C1 (C1GALT1 specific chaperone 1)
- CDC42 (cell division cycle 42)
- GALNT1 (polypeptide N-acetylgalactosaminyltransferase 1)
- GALNT10 (polypeptide N-acetylgalactosaminyltransferase 10)
- GALNT11 (polypeptide N-acetylgalactosaminyltransferase 11)
- GALNT12 (polypeptide N-acetylgalactosaminyltransferase 12)
- GALNT13 (polypeptide N-acetylgalactosaminyltransferase 13)
- GALNT14 (polypeptide N-acetylgalactosaminyltransferase 14)
- GALNT15 (polypeptide N-acetylgalactosaminyltransferase 15)
- GALNT16 (polypeptide N-acetylgalactosaminyltransferase 16)
- GALNT17 (polypeptide N-acetylgalactosaminyltransferase 17)
- GALNT18 (polypeptide N-acetylgalactosaminyltransferase 18)
- GALNT2 (polypeptide N-acetylgalactosaminyltransferase 2)
- GALNT3 (polypeptide N-acetylgalactosaminyltransferase 3)
- GALNT4 (polypeptide N-acetylgalactosaminyltransferase 4)
- GALNT5 (polypeptide N-acetylgalactosaminyltransferase 5)
- GALNT6 (polypeptide N-acetylgalactosaminyltransferase 6)
- GALNT7 (polypeptide N-acetylgalactosaminyltransferase 7)
- GALNT8 (polypeptide N-acetylgalactosaminyltransferase 8)
- GALNT9 (polypeptide N-acetylgalactosaminyltransferase 9)
- GALNTL5 (polypeptide N-acetylgalactosaminyltransferase like 5)
- GALNTL6 (polypeptide N-acetylgalactosaminyltransferase like 6)
- GCNT1 (glucosaminyl (N-acetyl) transferase 1)
- GCNT2P1 (GCNT2 pseudogene 1)
- GCNT3 (glucosaminyl (N-acetyl) transferase 3, mucin type)
- GCNT4 (glucosaminyl (N-acetyl) transferase 4)
- GCNT7 (glucosaminyl (N-acetyl) transferase family member 7)
- MAPK14 (mitogen-activated protein kinase 14)
- QTGAL (queuosine-tRNA galactosyltransferase)
- ST3GAL1 (ST3 beta-galactoside alpha-2,3-sialyltransferase 1)
- ST3GAL2 (ST3 beta-galactoside alpha-2,3-sialyltransferase 2)
- ST3GAL3 (ST3 beta-galactoside alpha-2,3-sialyltransferase 3)
- ST3GAL4 (ST3 beta-galactoside alpha-2,3-sialyltransferase 4)
- ST6GAL1 (ST6 beta-galactoside alpha-2,6-sialyltransferase 1)
- ST6GALNAC2 (ST6 N-acetylgalactosaminide alpha-2,6-sialyltransferase 2)
- ST6GALNAC3 (ST6 N-acetylgalactosaminide alpha-2,6-sialyltransferase 3)
- ST6GALNAC4 (ST6 N-acetylgalactosaminide alpha-2,6-sialyltransferase 4)
